# acyl-CoA desaturase activity

Organism: Homo sapiens
Source: Gene Ontology annotations
Aspect: molecular function
Evidence codes: IEA electronic annotation

Catalysis of the reaction: acyl-CoA + reduced acceptor + O2 = desaturated-acyl-CoA + acceptor + 2 H2O.

Genes annotated directly (2):
- FADS2 (fatty acid desaturase 2): enables, IEA
- SCD5 (stearoyl-CoA desaturase 5): enables, IEA

Further genes annotated to more specific terms (2):
SCD FADS1

Identifier: GO:0016215
Parent terms: is a oxidoreductase activity, acting on paired donors, with oxidation of a pair of donors resulting in the reduction of molecular oxygen to two molecules of water
Child terms with annotated genes: stearoyl-CoA 9-desaturase activity (3); acyl-CoA 6-desaturase activity (2); palmitoyl-CoA 9-desaturase activity (2); acyl-CoA (8-3)-desaturase activity (1)
